# CDX1 (caudal type homeobox 1)

Organism: Homo sapiens
Source: ChEA3 tissue library, brain
Content: genes co-expressed with the factor in samples of this tissue

Co-expressed genes (299):
OR3A3, FAM25A, UGT2A3, LGALS9DP, RP11-351O2.2, CTD-2547E10.6, RP11-192I24.1, RP11-215A19.2, RP11-506K19.1, DUXAP8, C3orf85, IFITM4P, RP5-944M2.4, SAA2-SAA4, RP11-588H23.5, OOSP1, UGT2B17, RP11-403I13.4, RP11-403I13.9, RP11-382B18.5, IGHG4, AC055876.1, LA16C-60H5.7, AF011889.5, RP11-100G15.10,
XXBAC-BPG181B23.6, CCDC179, RP1-73A14.1, OR6E1P, RPSAP35, TSSK1B, RP11-788A1.1, AC027682.1, AC007389.1, RP11-496I2.5, IGHG2, RP11-368M16.7, C11orf97, RP11-672F9.1, CD48, RNASE2, NLRP3P1, PIK3R6, TP53TG3D, MBL3P, RP11-20P5.2, RP11-369J21.13, RP11-885B4.2, CTD-2285G11.1, ST3GAL1P1,
AC018755.18, CEACAM20, TP53TG3, TRPC5OS, GRIFIN, RP3-465N24.5, AC213203.1, ZBTB45P1, GJB4, RP11-69H7.2, IGKJ2, ALPI, RP11-392E22.5, RP11-249L12.1, SYT14P1, MMP12, SCAMP1, ENPP7P3, SNAPC5P1, CLDN34, DEFB109B, GLUD1P6, ACSM4, ZNF705A, OR5BT1P,
OR5BK1P, RP11-32B5.2, RNASE3, IGLC1, DMBT1, CD177P1, ABCB1, AL590763.16, AC005041.11, REG3A, SPINK7, VENTXP7, CRNN, AC093724.2, RP1-172N19.1, ASCL5, RP11-131M6.1, RP11-402P6.9, KRT13, RP11-486O13.5, ADAM6, RP11-343C2.9, GS1-600G8.4, KRTAP5-2, GPR79P,
GS1-259H13.13, PVALEF, LILRA3, RP11-1223D19.2, ACSM5P1, OR5AH1P, AL008723.1, OR2C3, KRT6C, RP11-605P22.1, RP11-175I6.1, DEFB109A, RP11-303G3.6, MRPL42P4, AC023908.1, NBEAP3, RP4-809F18.1, BMS1P7, AP005242.1, RP11-513O17.1, TRGV1, GUCY2C, KRT4, LY6D, RP11-955H22.2,
CSAG1, ANTXRLP1, RP11-495P10.10, RPL23AP1, RP11-402G3.3, SNX18P26, TMEM139, RP11-100G15.12, RP11-402P6.13, OR1D3P, ZP3RP, DEFB131A, AC138028.1, RP11-84A14.6, RP11-402G3.5, FAM91A3P, RP11-23J9.6, GOLGA8M, PRSS2, RP11-481L19.3, FER1L6, SLC6A21P, SLC25A24P1, PDZK1P1, RP11-403P17.5,
KHDRBS2, AC004381.8, RP11-141C7.5, AL589743.1, RP11-690I21.3, UOX, RP11-903H12.5, SFTA2, DEFB109D, RNF186, RP11-508N22.9, RP11-403F21.4, DPYS, CH17-478G19.2, PFN1P4, KIAA0040, BMS1P3, ANKRD62P1, INHCAP, FERD3L, AC010642.2, RP11-301M17.1, AHCYP8, VPS11, MAL2,
FMO2, PFN1P3, SEC16B, IL6, RFPL1, CYP4A26P, RP11-123K3.4, RP11-73B2.6, YTHDF3, AL365273.1, CARD11, FAM238A, RP11-15B24.3, LYPD8, CCND2P1, XXBAC-BPG32J3.20, IFNWP19, RP11-206L10.8, BMS1P21, TRIM26BP, MOXD2P, TNF, ENPP7P4, KCNK4, RP11-218C23.1,
RP11-50E11.2, RP11-106M3.2, FGF7P2, F11, MGAM2, RP11-474N8.9, PARP4P3, AC131097.4, CSPG4P11, R3HDM2P1, GHRHR, HCG22, LINC02572, SASH3, LINC02881, BP-2171C21.2, RP11-58C22.1, CSPG4P5, AC010547.9, OVOL1, PCED1B, NEFL, CALML3, RP11-763B22.3, HSFY2,
CTB-161M19.2, GJA5, AC073135.8, CICP6, RPS21P4, RP11-23J9.7, OR8T1P, TMEM238L, CAPN3, CIDEC, OPLAH, BMS1P22, DUXAP9, CSPG4P13, PPP1R2, PFN1P6, ENPP7P1, RP11-810K23.6, NCBP2L, RP13-210D15.4, TRMT112P5, RP11-248C1.3, CDIPTOSP, AC073464.7, NEURL4,
GPR146, CDK3, RP11-119J18.1, LILRA1, ACSM5, FAM86KP, PGBD4P3, IGHG3, SERGEF, FCGR1A, C14orf180, AC130709.1, BPIFB2, CADM3, CATSPERZ, RP11-262H14.11, OR4N2, CDR1, LMOD1, IMPA1P1, FAM91A1, IGKC, PPP1R2P1, GBGT1, SIGLEC22P,
KRT18P34, PTCHD3P1, SLC38A3, AC010731.4, HCG27, H3P4, RP11-74M13.5, AC068279.3, SMIM2, ZBTB45P2, RP11-250H24.2, CYP2G1P, RP11-986G18.3, PINK1, KCNQ1, RP11-231C14.6, GXYLT1P4, PDPK2P, ZFP92, RP11-343C2.7, PKD1L3, ENPP7P14, VWFP1, AP003419.11
